# PPA1

Organism: Homo sapiens
Source: Harmonizome dataset Pathway Commons Protein-Protein Interactions
Set type: interacting protein
Association: protein-protein associations from low-throughput or high-throughput protein-protein interaction data
Measurement: association by data aggregation

pyrophosphatase (inorganic) 1. The protein encoded by this gene is a member of the inorganic pyrophosphatase (PPase) family. PPases catalyze the hydrolysis of pyrophosphate to inorganic phosphate, which is important for the phosphate metabolism of cells. Studies of a similar protein in bovine suggested a cytoplasmic localization of this enzyme. [provided by RefSeq, Jul 2008] (NCBI Entrez Gene Database, 5464)

Genes (933):
AARS1, ABCE1, ACACA, ACAT1, ACO2, ACP1, ACSM3, ACTA2, ACTB, ACTBL2, ACTC1, ACTN4, ACTR2, ACTR3, ADAMTSL4, AFDN, AGO1, AGO2, AGO3, AHCY, AIFM1, AIMP2, AK2, AKR7A2, AKT1,
ALB, ALDH18A1, ALDH1B1, ALDH3A2, ALDOA, ALYREF, AMPD1, ANKHD1, ANKRD17, ANP32B, ANXA1, AP2A1, AP2M1, AP2S1, APOBEC3B, APOE, APRT, ARCN1, ARF3, ARF5, ARG1, ARL2, ARPC3, ATAD3A, ATG3,
ATG4A, ATG4B, ATG7, ATP1A1, ATP1A2, ATP5F1A, ATP5F1B, ATP5F1C, ATP5ME, ATXN2L, BAG4, BCAS2, BCKDHA, BEND5, BLVRB, BOLA2, BRIX1, BUB3, BYSL, C18orf32, C1QBP, C8orf33, CACYBP, CAD, CALR,
CANX, CAPN1, CAPNS1, CAPRIN1, CAPZA1, CAPZB, CBL, CBR1, CBR3, CBS, CBX3, CCAR1, CCT2, CCT3, CCT4, CCT5, CCT6A, CCT7, CCT8, CD2AP, CDC5L, CDK1, CFL1, CFL2, CHCHD3,
CHD4, CHMP2A, CHMP4B, CHTOP, CIRBP, CIZ1, CKB, CLIC1, CLINT1, CLNS1A, CLTA, CLTC, CLTCL1, CNBP, CNN3, CNOT1, COA6, COASY, COPA, COPB1, CORO1C, COXFA4, CPSF1, CPSF6, CPSF7,
CRKL, CSE1L, CSNK1A1, CSNK2A1, CSNK2A2, CSNK2B, CSTB, CTPS1, CTSA, CTSD, CTSH, CUL3, CYCS, CYP2C8, DAP3, DARS1, DAZAP1, DBN1, DDB1, DDOST, DDX1, DDX17, DDX18, DDX20, DDX21,
DDX24, DDX27, DDX39B, DDX3X, DDX42, DDX5, DDX6, DECR1, DENND3, DGAT2L7P, DHX15, DHX16, DHX30, DHX57, DHX8, DHX9, DIAPH1, DKC1, DLAT, DLD, DNAAF4, DNAJA1, DNAJC10, DNAJC7, DNM2,
DNMT1, DOCK7, DRG1, DSP, DUT, DYNC1H1, EBNA1BP2, EDC4, EEF1A1, EEF1A2, EEF1B2, EEF1D, EEF1G, EEF2, EFTUD2, EIF2S1, EIF3A, EIF3C, EIF3D, EIF3E, EIF3I, EIF3K, EIF3L, EIF4A1, EIF4A3,
EIF4E, EIF4G1, EIF4G2, EIF4H, EIF5A, EIF5A2, EIF5B, EIF6, ELAVL1, EMD, ENO1, ENO2, EPN1, EPRS1, EPS15, EPS15L1, ERH, ERLIN1, ESD, ESYT1, ETF1, EWSR1, EXOSC1, EXOSC10, EXOSC2,
EXOSC4, EXOSC9, F8, FARSB, FASN, FAU, FBL, FBXO6, FERMT3, FKBP4, FLCN, FLG2, FLNA, FLNB, FLNC, FLOT1, FN1, FNIP1, FOXK1, FOXK2, FSCN1, FTSJ3, FUBP1, FUBP3, FUS,
FYCO1, G3BP1, GABARAP, GABARAPL2, GALK1, GANAB, GAPDH, GAR1, GART, GCN1, GDI2, GFAP, GFM1, GLA, GLRX3, GMDS, GMPPA, GMPS, GNAI3, GNB1L, GNL3, GOLGA7, GP1BB, GPC4, GPC6,
GRB2, GRSF1, GRWD1, GSTK1, GSTP1, GTF2B, GTF2I, H1-0, H1-10, H1-2, H1-4, H2AC4, H2AZ2, H2BC13, H2BC21, H3-4, H4C6, HACD3, HADHA, HADHB, HAT1, HBA2, HBE1, HBG1, HBG2,
HBZ, HDAC1, HDAC3, HDAC6, HEATR1, HIP1, HIP1R, HK2, HLA-B, HMGA1, HMGB2, HNRNPA0, HNRNPA1, HNRNPA2B1, HNRNPA3, HNRNPAB, HNRNPC, HNRNPCL1, HNRNPD, HNRNPDL, HNRNPF, HNRNPH1, HNRNPH2, HNRNPH3, HNRNPK,
HNRNPL, HNRNPM, HNRNPR, HNRNPU, HNRNPUL1, HNRNPUL2, HP1BP3, HPRT1, HSD17B10, HSD17B4, HSDL2, HSP90AA1, HSP90AA2P, HSP90AB1, HSP90AB2P, HSP90B1, HSPA1B, HSPA1L, HSPA4, HSPA4L, HSPA5, HSPA6, HSPA7, HSPA8, HSPA9,
HSPB1, HSPD1, HSPE1, HSPH1, IARS1, IGF2BP1, IGF2BP2, IGF2BP3, IGF2R, IGHG1, ILF2, ILF3, IMMT, INPPL1, IPO5, IPO7, IQCB1, IQGAP1, IQGAP2, IQSEC1, IRS4, IST1, ITGA5, ITSN2, KAT2B,
KBTBD6, KCNH2, KEAP1, KHDRBS1, KHSRP, KIDINS220, KIF2C, KLHL12, KPNA2, KPNB1, KRT1, KRT10, KRT13, KRT14, KRT16, KRT19, KRT2, KRT24, KRT27, KRT5, KRT6A, KRT6C, KRT71, KRT75, KRT8,
KRT9, KYAT3, LARP1, LARS1, LDHA, LDHB, LGALS1, LGALS3BP, LGMN, LLGL1, LMNA, LMNB1, LONP1, LRPPRC, LRRC47, LRRC59, LSM2, LSM3, LTV1, LYAR, LYPLA1, LYPLA2, MACF1, MACROD1, MACROH2A1,
MAP1A, MAP1B, MAP1LC3A, MAP1S, MAP4, MAP7D1, MAPK1, MAPK13, MAPRE1, MARCKS, MARS1, MAT2A, MATR3, MAX, MBNL1, MCCC2, MCM2, MCM3, MCM4, MCM5, MCM7, MDH2, MDN1, MEMO1, MIF,
MOV10, MPP2, MRPL19, MRPL43, MRPS11, MRPS14, MRPS22, MRPS23, MRTO4, MSH6, MTAP, MTHFD1, MTHFD1L, MTREX, MTRNR2L1, MYBBP1A, MYC, MYCBP2, MYH9, MYL6, MYO18A, MYO1B, NAA15, NAA38, NACA,
NAP1L1, NAP1L4, NAPA, NASP, NCOA5, NCOA7, NDUFA2, NDUFS1, NDUFS3, NEDD4, NEK1, NEK9, NFKB1, NIP7, NIPSNAP1, NIPSNAP2, NKRF, NME1, NONO, NOP2, NOP56, NPM1, NQO1, NRF1, NSMAF,
NSUN2, NTPCR, NUCLEOLIN, NUDC, NUDT1, NUDT16L1, NUDT21, NUP155, NUP188, NUP210, NUP214, NUP88, NUP93, NXF1, OAT, PABPC1, PABPC4, PAFAH1B3, PAICS, PARP1, PCBD1, PCBP1, PCBP2, PCM1, PCMT1,
PCNA, PDCD10, PDCD6, PDCD6IP, PDHA1, PDHB, PDIA3, PDIA6, PDXK, PEF1, PES1, PFDN2, PFKL, PFKP, PFN1, PGAM1, PGAM5, PGK1, PHB1, PHB2, PHF5A, PHGDH, PI4KA, PICALM, PIK3R2,
PIN1, PKM, PLEC, PLOD1, PLOD3, PLRG1, PLS3, PMVK, PNP, POFUT2, POLR1A, PPIA, PPID, PPIH, PPIL1, PPP1CA, PPP1CB, PPP1CC, PPP2CA, PPP2R1A, PPP2R2B, PPT1, PRDX1, PRDX2, PRDX3,
PRDX4, PRDX6, PRH2, PRKAA1, PRKAG1, PRKAR2A, PRKCI, PRKCZ, PRKD1, PRKDC, PRMT1, PRMT5, PRPF19, PRPF3, PRPF38B, PRPF39, PRPF6, PRPF8, PRRC2C, PSMA1, PSMA4, PSMA7, PSMB1, PSMB2, PSMB5,
PSMC4, PSMC5, PSMC6, PSMD11, PSMD12, PSMD13, PSMD2, PSMD3, PSMD9, PSME3, PTBP1, PTGES3, PTPN11, PTPN23, PUF60, PUM1, PURA, PWP1, PYCR1, QARS, QKI, RAB10, RAB35, RAB3GAP2, RAC1,
RAC2, RACK1, RAN, RANBP1, RANBP6, RAP1B, RAP2B, RARS1, RASSF1, RASSF5, RAVER1, RB1, RBBP4, RBBP6, RBM12B, RBM14, RBM15, RBM15B, RBM22, RBM28, RBM3, RBM39, RBM4, RBMX, RBMXL2,
RCBTB1, RCC1, RCC2, RCN2, RFC4, RFC5, RNMT, RNPS1, RO60, RPA1, RPF2, RPL10, RPL10A, RPL10L, RPL11, RPL12, RPL13, RPL13A, RPL14, RPL15, RPL17, RPL18, RPL18A, RPL19, RPL21,
RPL22, RPL23, RPL23A, RPL24, RPL26, RPL26L1, RPL27, RPL28, RPL3, RPL30, RPL31, RPL32, RPL35, RPL36, RPL37A, RPL38, RPL4, RPL5, RPL6, RPL7, RPL7A, RPL7L1, RPL8, RPLP0, RPLP1,
RPLP2, RPN1, RPS10, RPS11, RPS13, RPS14, RPS15A, RPS16, RPS17, RPS18, RPS19, RPS2, RPS20, RPS21, RPS23, RPS24, RPS25, RPS26, RPS27, RPS28, RPS3, RPS3A, RPS4X, RPS5, RPS6,
RPS7, RPS8, RPS9, RPSA, RRP1, RRS1, RSL1D1, RTCB, RUVBL1, RUVBL2, S100A7, S100A8, S100A9, SAFB, SAFB2, SAMHD1, SAR1B, SARS1, SART3, SCAP, SCRIB, SDCBP, SDHA, SDHB, SEC23A,
SEC23B, SEC24A, SEC24B, SEC24C, SEC31A, SEC61A1, SEPTIN7, SERBP1, SET, SETDB1, SF1, SF3A1, SF3B1, SF3B3, SFPQ, SLC25A13, SLC25A3, SLC25A5, SLC25A6, SLC2A1, SLIRP, SLK, SMARCA4, SMARCA5, SMARCB1,
SMARCC2, SMCHD1, SND1, SNRNP200, SNRNP70, SNRPA, SNRPB, SNRPC, SNRPD1, SNRPD2, SNRPD3, SNRPE, SNRPF, SNRPG, SNX3, SPTAN1, SPTBN1, SQSTM1, SRI, SRM, SRP14, SRP9, SRPX, SRRM2, SRRT,
SRSF1, SRSF10, SRSF2, SRSF3, SRSF4, SRSF5, SRSF6, SRSF7, SRSF9, SSB, SSBP1, SSR4, SSRP1, STAT5B, STBD1, STIP1, STK3, STK4, STMN1, STOM, STON2, STRBP, SUMO2, SUMO4, SYK,
SYNCRIP, TAF1, TAF15, TAGLN2, TARDBP, TARS1, TBC1D15, TCERG1, TCP1, TECR, TEFM, TEX10, TFAM, TFG, THOC6, TIA1, TIAL1, TIMM50, TMEM160, TMPO, TNPO1, TNRC6B, TOMM34, TOP1, TOP2A,
TOP2B, TP53, TPI1, TPR, TRA2A, TRAP1, TRIM21, TRIM28, TRIM41, TSR1, TSR2, TTC9C, TTLL12, TUBA1C, TUBA3C, TUBA4A, TUBB, TUBB1, TUBB2A, TUBB4B, TUBB6, TUFM, TXN, TYMS, U2AF1,
U2AF2, U2SURP, UBA1, UBA52, UBAP2L, UBC, UBE2L3, UBE2M, UBE2NL, UBL5, UBR4, UCK2, UNC119, UNC80, UPF1, USF1, UTP18, VAMP8, VAPA, VARS1, VASP, VCAM1, VCL, VCP, VDAC1,
VDAC2, VIM, VPS35, VTA1, WBP2, WDFY3, WDR36, WDR77, WIPI1, XPO1, XPO5, XRCC5, XRCC6, XRN2, YAE1, YARS1, YBX1, YBX3, YES1, YLPM1, YTHDC2, YTHDF2, YWHAB, YWHAE, YWHAQ,
YWHAZ, ZC3H4, ZC3HAV1L, ZCCHC8, ZNF326, ZNF510, ZNF638, ZYX

Link: http://www.ncbi.nlm.nih.gov/gene/5464
